Transcription factor: USF1 (upstream transcription factor 1)
Species: Homo sapiens
Database: ChEA3 tissue library, brain
Content: genes co-expressed with the factor in samples of this tissue

Co-expressed genes (300):
AC254952.1, APP, HMGN2P27, PFKL, PRRC2A, TMEM132A, USP5, NPEPL1, PTPN20CP, CLIP2, TAOK2, GDI1, AGPAT3, HNRNPL, ABCA3, TNPO2, RUSF1, SREBF2, GRK2, PLD3, BCR, GNB1, ACAP3, EXOC7, OGFR,
TSSK5P, CELSR3, PLPPR2, CADM4, HDAC5, INTS1, FKBP8, STRN4, ZC3H7B, SBF1, ANAPC2, PTPRS, BAG6, PSAP, ARHGEF2, RIMS4, SMCO2, PODXL2, LLGL1, PRKCSH, PWP2, HDAC10, ADGRB2, MEGF8, NEURL4,
SGSM2, BRSK1, SDC3, MAZ, NUMA1, CAPN1, SCAF1, CELF3, APC2, FAM131B, ETS2, UBA1, RUSC2, PDZD4, U2AF2, IRF2BP1, WDR6, PPP2R5B, EVI5L, PDXK, AP2B1, B4GALNT4, NYAP1, SNRNP70, RP11-262H14.5,
TESK1, TMEM259, SMG5, GIT1, GPRIN1, ATXN7L3, ARHGAP33, PIP4K2B, PPFIA3, CIC, GNAS, PLXNB1, ARFGAP1, ATN1, ADARB1, GBF1, ADGRL1, PNPLA6, ISY1-RAB43, BSG, MAPK8IP1, DLG4, DTX3, SPTBN2, FADS2,
MGRN1, CLPTM1, SLC37A1, CAMSAP3, GPC1, SEPTIN3, CTIF, TUBGCP6, GRIK5, CLSTN3, ATCAY, KIF1A, NFE2L1, DNAJC5, MINK1, SENP3, PRR12, AARS1, LRRC4B, IGLON5, LMTK3, ADD1, ANXA6, CACNG7, USP20,
ABCG1, PPP1R9B, SPATA20, APBB1, MAOA, PTPA, EEF1A2, AP2A1, GRINA, PKN1, MAP3K10, FAM168A, TRPM2, ACADVL, ZMIZ2, ITM2C, AP2M1, ACTL6B, CH507-9B2.1, TRIM28, L1CAM, ITGB2, XAB2, NLGN2, SAMD14,
CDC42BPB, SIN3B, NISCH, RHOB, GPSM1, MAPK8IP3, ARHGDIA, TRAPPC10, TMEM240, SEPTIN5, POLR2A, DAB2IP, GGT7, AGRN, NRXN2, CTNNB1, CALCOCO1, CHERP, USF2, KLC2, PACS1, PITPNM1, TLE5, MTSS2, RAI1,
DNAJB2, ATP6AP1, DIRAS1, CCAR2, ATP2A2, CEP170B, SCRN1, TOM1L2, OLIG1, BTBD2, SPATC1L, MIB2, KLHDC3, BLTP2, DBN1, PEA15, KIFC2, LENG8, LHFPL4, DCTN1, PCDH1, CHRM4, ARHGEF25, ADAMTS10, EEF2,
MAPT, ACOX2, PHF1, NDFIP1, OGDH, NDOR1, PALM, AKT1, C14orf132, DCDC2C, SV2A, C21orf140, ATP13A2, GTF2IP4, CPSF1, PPP6R1, RAB5C, STMN3, CLSTN1, THRA, MAPKBP1, AFF4, PCBP4, TUBB3, HIP1R,
SLC22A17, HK1, ATP1A3, TMEM151B, GSK3A, SYNJ1, FSCN1, ARF5, SGTA, SPTAN1, PKD1P1, SPEG, ZER1, AKAP8L, MLF2, NSG2, SCAP, SCAMP5, C15orf62, TTBK1, SEMA6B, RPS6KA4, DMPK, DCHS1, MLLT6,
ADORA1, SUN2, IP6K1, LRP1, MAST1, PPAN-P2RY11, MAGED4, SYNGAP1, EIF4A2, TTYH3, FBXL19, TNK2, CD99L2, GPR162, NSMF, PIP5K1C, CCDC78, LDB1, APLP1, YWHAQ, SH3GLB2, SLC32A1, TUBB2A, SHC2, KCNF1,
CACNB1, ZNF358, MPRIP, SAMSN1, CELSR2, TMEM63B, SCRT1, B3GAT1, EFNA2, ZSCAN18, ZSWIM8, DAGLA, AL034550.1, USP11, FASN, CASTOR3P, ATG2A, UMODL1, SLC9A3, DDX17, MAFK, ACO2, AGAP3, ARHGEF11, MTPN
